Organism: Caenorhabditis elegans
Source: Gene Ontology annotations
Aspect: cellular component
Evidence codes: IBA biological aspect of ancestor; IDA direct assay

Genes annotated directly (1):
- unc-15 (Paramyosin): located in, IDA PMID:17326220

Genes annotated directly: is active in, IBA (11):
C18C4.7, hcp-2, myo-1, myo-2, myo-3, myo-5, myo-6, nmy-1, nmy-2, nmy-3, unc-54

Further genes annotated to more specific terms (5):
- mlc-3
- R31.2 (ANK_REP_REGION domain-containing protein;Ubiquitin-like domain-containing protein)
- unc-96 (CRE-UNC-96 protein)
- anmt-1 (Nicotinamide N-methyltransferase)
- C04F12.8 (Protein-tyrosine-phosphatase)

GO term: myosin filament
A supramolecular fiber containing myosin heavy chains, plus associated light chains and other proteins, in which the myosin heavy chains are arranged into a filament.
Identifier: GO:0032982
Parent terms: is a supramolecular fiber
Child terms with annotated genes: striated muscle myosin thick filament (10)
